Relations of Homo sapiens DLST in MSigDB transcription factor motif sets, through Pathway Commons

DLST has its expression controlled by ATF2; ATF6; CREB1; E2F1; E4F1; ELK1; ETS1; GABPB1; MEIS1; POU1F1; SP1; TFDP1; ZBTB14.